Plasmodium knowlesi strain Nuri: curated Gene Ontology annotations
Source: UniProt-GOA
Evidence codes: ISS sequence or structural similarity

cytoplasm (cellular component, GO:0005737)
- CSP (Circumsporozoite protein): located in, ISS

plasma membrane (cellular component, GO:0005886)
- CSP: located in, ISS
